Organism: Gallus gallus
Source: Gene Ontology annotations
Aspect: molecular function
Evidence codes: IEA electronic annotation

Genes annotated directly (1):
- AARS2 (alanyl-tRNA synthetase 2, mitochondrial): enables, IEA

GO term: peptide lactyltransferase (ATP-dependent) activity
Catalysis of the reaction: lactate + ATP + L-lysyl-[protein] = N(6)-lactoyl-L-lysyl-[protein]+ AMP + diphosphate. Can also act on free lactate.
Identifier: GO:0141207
Synonyms: peptide lactyltransferase (ATP dependent) activity
Parent terms: is a ligase activity, forming phosphoric ester bonds; is a catalytic activity, acting on a protein
